caudal presubiculum (postsubiculum)
Homo sapiens, Harmonizome dataset Allen Brain Atlas Prenatal Human Brain Tissue Gene Expression Profiles

Set type: tissue
Association: gene-tissue associations by differential expression of gene across tissues
Measurement: gene expression by microarray

High expression (1546):
TBC1D26, DUOXA2, DMP1, UNC80, MYH2, SCN1A, WHRN, MAGEA8, ACVR2A, ZC3H13, C1GALT1, C7orf33, ADAD1, AICDA, HINT1, TSHZ2, ZNF570, LRIG2, RPS6KA6, GRM6, PTPRD, TEX11, CSN1S1, METTL8, SLC7A9,
YWHAZ, ZNF165, AKAP11, SLC10A5, TMTC1, COL4A4, MFAP3, STATH, DOP1A, ARHGAP42, DGLUCY, BTBD18, MYC, C2CD4D, ANKRD20A11P, ANKRD20A13P, MYH3, LOC100294362, GTF3C2, MTFP1, CNTN5, CLRN3, EEF1A1P24, TRIM3, ANGPTL6,
GRM7, SCGB1D4, CERCAM, INTS6, CENPT, ERCC4, RAI1, TRIM22, ZNF407, FOXD4L4, KRTAP15-1, KCNAB1, MPHOSPH8, LARP4B, SRPRB, MRPS35, KCNK12, EFCAB5, ANKRD20A5P, MAN2A1, KCNC4, ANKRD20A3P, ANKRD20A8P, CACHD1, FGF16,
ATP2C1, AKAP10, CSE1L, HTR1F, TIGD2, LINC01278, TRIM54, TRMT10C, TRPM8, UBAP2L, TENM1, MNAT1, RAVER2, MIA2, ZNF731P, NIF3L1, SLC23A2, TRPC6, OR5A2, MTERF1, AGAP2, SLC67A2, ANKRD34A, LYPD8, DLG1,
TSHZ3, TRAPPC1, CATSPERG, POLR1A, OR8D4, DENND4A, NDST4, HAO1, C11orf87, FUT8, OR2L3, CNTNAP3P2, PIK3C2G, PSMA6, LAGE3, TCHH, ADGRL2, BCL11A, GSDMB, CNST, ALB, SPMIP4, TMEM168, KPNA1, SLC27A2,
ZFP91, SH2D3A, EPHA4, EIF4E3, PRB1, SYNJ1, LOC157562, WFDC8, ACSM2B, CTPS1, GALNT10, LRRC75A, SLC9A3, SLCO4A1, PPP2R5E, TSLP, FMNL2, TCEANC, PTPA, NIBAN3, B3GAT3, ZNF793, G3BP2, RFPL4B, THNSL1,
KLHL10, SELENOO, DRC11, ARID4A, LOC727916, NCKIPSD, SPACA1, TRPC4, ZSCAN5B, GXYLT2, TMEM43, RIMBP2, WSCD1, KLHL3, CPLANE1, PCDHB9, GPRC5C, ZFYVE9, PLEKHH1, NKRF, PCLO, WFDC2, SNX19, PEX1, NALF2,
PRR23A, ZNF749, SLC18A2, MCTS1, ADAM28, CCNT1, USP27X, SLC10A1, LOC100128174, AFG2A, TNFRSF21, U2SURP, FKTN, OR2L2, FAM133A, PNMA2, AP1S3, ZBTB33, EPPK1, CNTNAP3, XRRA1, MUL1, BPTF, TRIM17, SPATA2,
ADD1, LRRC8E, CBARP, TXNDC11, RIC3, PCP4, MYRFL, ZNF507, DAPK1, CCT4, DHX57, DNAH2, WDR7, BTAF1, MPV17L, TFE3, ITGA3, ABI3BP, RALGAPA1, PSME4, SMU1, NOL4L, FAM110C, SCO1, ZNF18,
ZNF33B, FAM13C, EFL1, OR10A5, KIFAP3, PDE4C, TCP10L, GRIK4, TENM2, TRAPPC3L, EI24, HLA-DRB4, PARP2, ABHD8, WDR19, FA2H, ZNF488, SYT4, KDM4C, LOC729652, ST8SIA2, FRMPD2, VSTM4, RNGTT, GATA4,
UBE2E3, TMEM138, ZNF790, ZNF584, EREG, PLK5, ANO5, MCHR2-AS1, NLK, ADAMTS9, SYN2, AKAP9, ERBB3, TMEM61, USP9X, LINC01599, BBS7, ZNF606, PUS7L, TAF4B, RXFP1, ANKRD18A, KIAA0319, PPFIA2, ZNF211,
LOC90784, QRFPR, HSF2, NR4A3, APC, SLC25A30, CACNB2, SMAD2, JAK1, AKAP12, CEACAM7, ROCK2, GPR180, VSIG10L, STX6, NRDC, RS1, RAPGEF6, EPM2AIP1, TBL1XR1, HSPBAP1, PPARG, ALOX12, KCTD16, OR1L6,
GSK3B, ANKRD17, WDR89, TM9SF2, DKFZp434L192, SUCLA2, DLG3, LORICRIN, NAA15, ABCA6, TRPC7, EXT1, PLEKHA5, ZNF653, RHOXF1, MSLN, CC2D1A, GRXCR1, CSMD3, KLHL5, SYT9, TMEM272, NTF3, HLA-DRB3, ADGRG5,
PPP2R2A, MGRN1, USP38, VPS8, PCDH11Y, PCDHB17P, SCP2D1-AS1, PUM2, GLYCTK, TARBP1, CYP24A1, SLC39A10, UBE4B, GPRASP3, DLK2, UBC, NLRP2, ZNF10, OR2K2, LINC00473, KIF5B, SFRP5, CNTN1, NUP58, CDKL4,
KRAS, HIPK2, TP53BP1, MAN1A1, HMGCR, ARMC12, CCR2, GABRA6, REP15, SLC35E4, ZNF706, PHYHIP, SGIP1, PPIAL4G, IQCB1, TXNDC5, UST, LINC02076, BRINP1, REM2, UTP14C, MYL12B, LOXL4, C8A, ZNF558,
ZNF148, MYF6, F11R, SNAP29, RALGAPB, CDH1, DNHD1, TAF1L, KRT83, PHTF2, F2, MACC1, CSTF3, IPO8, TENM4, TM6SF2, MDN1, IBTK, NEO1, PSD4, SBDSP1, FLRT3, ZBTB38, RPS6KA5, BASP1-AS1,
SEC24A, KCNB2, GK3, L1CAM, KIRREL3, MAMLD1, VPS53, ECD, ATP8A1, NRBP2, PTK2B, KIAA0753, SEC14L5, SUSD6, TANC2, SLC27A4, GRM5, RIPK2, ELL2, LOC100133299, SPMIP5, PRPF18, LINC01588, HEPACAM2, SLC22A3,
OR51G1, CABP2, CBX6, UCN, CEP97, CHUK, ENPP2, CATSPERB, CFD, KIF21B, ANO2, BOD1L1, VRK2, NUFIP2, ARV1, MPHOSPH9, MAK16, AP3M2, RADX, STIM2, ZIM2, SLC8A2, MAL2, ABCA9, EPHA7,
FNIP2, PCDH11X, ZNF689, PPP2R3A, TMED8, RHCE, PLN, LRRC4C, C8orf44, EPHA2, TMCO4, MIGA1, GABRA3, ZBTB44, ZNF613, EXOC6, KLF9, LRRC61, MAGEB16, COCH, ZER1, SLC4A8, ANKRD52, FGF7P3, POLR1F,
FAM20B, POLH, MYO1C, STC1, SCFD2, GNL3, ABL2, RNF2, SMPD5, ST6GALNAC5, ZNF23, EIF2B3, TIGD7, CLIC3, PIWIL4, NRG2, PKP2, PIAS2, LAMC2, ZNF16, C17orf67, DNAJB13, HAPLN4, ANKRD30BP2, ASMT,
BRMS1L, CFAP97, FLVCR1, CCDC158, PDS5A, USP30, RANBP2, C19orf73, SLC30A9, ZNF473, SEPTIN7P9, LINC01120, PIANP, PRKAA2, GON4L, PNPLA7, ACSL4, KRT18P55, MIOS, DMAC1, ORC4, SLC24A5, ANKRD30B, GUF1, ABHD13,
LINC00852, NLGN1, ACAT1, WASHC5, ST7L, SLMAP, PIK3R2, CRYBA4, LGALS4, DKK2, SEZ6L, R3HCC1L, TMC5, GIP, NEK1, SPN, CCZ1B, SLC1A1, FER, TAB2, ZBTB11-AS1, SACM1L, FAM177B, ANKK1, SAFB,
EPHB6, LINGO1, TECTA, AK5, CILK1, TMPRSS11F, PHOSPHO2, NFAT5, CROCCP3, ATG16L2, UBN2, CEP126, MCMDC2, FLT3, PRKACB, DDI2, DHX33, C5orf47, SACK1F, APLF, MRI1, ARL17B, STS, LONRF2, CPNE8,
FANCL, HPSE, FNDC9, CBY3, PPOX, ETFDH, RNF128, AP1M2, CCT2, MYCBP2, IFNL1, ZBTB35, PWWP2B, AP3B2, VPS35L, IGF2R, COL11A2, KCNJ6, CTNNA2, NCDN, SMTNL2, PRMT9, ZFP28, CRACDL, VPS13D,
PLEKHM3, VILL, OR8S1, CCL27, UQCRC2, LRATD2, LACC1, PREP, C11orf58, SLC3A1, SYNGR1, API5, DGKE, RNF183, GPR137C, ADAMTS8, TAF9B, NSUN6, REG3A, CFTR, PELP1, IL2RB, FAM20A, RPP40, HACL1,
ZNF358, NR4A1, P2RY10, FAABTP, TMEM215, ZNF271P, TYW5, RPF2, MRPS28, RAET1E, LRRN4CL, STRADA, GPR139, NRP1, ZFP82, TMEM170B, CGN, GNPNAT1, MAP3K4, LRRC55, CSNK2A3, PPID, DPP10, AMY2A, GAPDHS,
HSPH1, PDSS2, NIT2, KDF1, PSD, PWP1, PDZD7, PGAM1P5, SPTSSB, NFAM1, PIGK, IFRD1, KCNMB3, SHLD2, TARS2, KCNK5, SMYD3, MATN2, ELP1, KCTD6, SLC68A1, CNDP1, KCNJ2, ZXDB, FAM8A1,
ZNF283, PBLD, XRCC3, ARHGEF12, TNNC2, UNC79, MRM3, GALNT1, DUSP14, GOLGA5, FTCD, CCDC117, EZH1, HECW2, TSKS, PUS10, SPATA6L, FHL2, SS18L2, PWWP3B, LOC100289350, GRHL2, SPRR2G, REG3G, DMRT1,
ABCC1, ZNF594, POU3F1, SLC30A7, NAGPA, NOP10, REV3L, GTPBP10, CATSPER4, ZMPSTE24, KLC3, NLGN4Y, LOC100147773, GPR160, SSX9P, ASB14, LOC100289143, USP25, HGFAC, CANX, NDUFB2, PSMA3-AS1, IL13, TMEM266, OGT,
NUP50, SEZ6L2, CEP78, MCRIP2, BRCC3, ANKRD37, LRRC63, PUM3, SLC38A7, GPR85, HLA-DRB1, FNDC3A, ZSCAN12, LINC01465, RLF, SNX7, SLC16A7, FBXO28, ANKDD1A, SLC37A3, OGFOD1, CYB5R2, SORL1, PPM1K, CAMKK1,
BIRC3, NUP188, SESN2, ZNF700, P2RX3, SNORD14E, NEK11, PTGER3, PLPP6, EPRS1, SBF2, FASTKD1, RBP4, HUWE1, CSN1S2AP, BMPR1B, FAM201B, WEE2-AS1, TRIM61, COQ10A, DYNC2H1, CEP120, ALG13, CMSS1, ZNF589,
IKBKG, ZBTB42, PPP1R26, PRDM10, JAG2, ARL6, CDKL5, SH3RF3, CALHM6, GOLGA8O, SLC4A9, FAM131A, HSPA9, TRAPPC13, FSCN3, SUPV3L1, FLNC, SLC45A1, HECTD1, PUDP, SCD5, TIAM2, ATAD3A, TAF6L, ADCYAP1,
RELT, PRDM4, EPHB1, GTF2B, INO80D, AACS, SYT16, SHOC2, TJAP1, CUL3, CPAP, CLBA1, DHX36, ANKRD20A7P, MAGEC3, OR2W3, DYNLL1, PDIK1L, CLCN5, GABRB2, GNPTAB, ADAT1, POLI, CCN3, HYMAI,
RGS7, POLR1G, SPRYD4, TXNDC16, CIZ1, LINC00921, DNMT1, DDX11L2, RLIG1, BRI3BP, ESYT2, CNOT12, NUFIP1, CRMA, FGF7, HTT, MRPS27, USP44, NEBL, FBXL18, NDST3, PTPN3, ASTE1, CFAP91, ULK1,
LRRC4B, CDC42EP2, ZDHHC11, KIAA0930, RNF19A, COL14A1, HSF4, SOWAHC, SHPRH, AEBP2, SMG1P1, GIPC2, HEATR4, SLC12A6, ARSG, NECAB1, GOLGB1, NYAP2, TAPT1, TUBA3D, SPRTN, TNFRSF11A, ZNF566, NOL4, FXN,
NACAD, STMN4, KIF9, MAST3, MTMR12, RELB, F8, NDUFB3, SLC16A2, CD244, SIM2, MRPS21, MICAL2, NLGN4X, TTC4, RASA2, NETO1, C3orf80, ZNF25, RANGAP1, MLH3, SAMHD1, KLHDC10, CAVIN4, CHEK1,
PRAME, SPHKAP, ATOH7, KCTD21, TMEM102, STRIP2, KIF5C, FBXO33, ZNF17, ACSL1, PDYN, HACD2, SLC7A14, MSMO1, CHRM5, RTL9, SMG1, CT47A3, ZNF663P, TMEM139, OCM2, EFCAB7, SGCD, NF1, FOXRED2,
NLGN3, PTDSS1, GTPBP6, PRCC, GGT2P, PPP1R36, PURG, SOWAHB, RBPMS, EFR3B, FEM1A, DPY19L2, CCDC146, TBC1D3F, CYRIB, HLA-DRB5, BHLHE22, STAM, SND1-IT1, RAB11FIP2, ZNF667, ARMH3, SLC66A2, NDN, IL7,
CAMK1D, NBN, SYPL2, BASP1, KANSL1L, NR2C1, CCN5, MPHOSPH6, NSMAF, ABHD10, RIPK4, PTRH2, FRMD5, DCUN1D4, MORF4L2, TMEM53, DDX1, FAM222B, PTGR2, MTMR2, DNAAF3, LINC00174, WFDC11, SLC38A1, MAN2C1,
PEBP1, S100P, STARD6, OR3A1, CXADRP3, RGMB, LMAN2L, FBXL21P, EYS, AMN1, OR8J3, GPRASP1, LPIN1, VAMP1, CNTN2, GRPR, PIGB, ITPK1, SCAI, LINC01144, AMY1B, TC2N, CYRIA, OR4K1, EPHA5-AS1,
VPS37A, SKIC3, TANGO2, INTS4P1, PCDHGA12, LOC100133920, BACE1, GDF2, ISG20L2, CYP4F35P, RABGGTA, WDFY2, HEATR5B, NEB, COLQ, SCYL2, NADSYN1, MAPK4, LOC100131315, CNPY2, EML5, MIEF2, DHH, BNC1, ABCC8,
ICA1, TUBB2A, TKFC, LOC644172, RABGGTB, OSBPL11, KCNIP4, CA5BP1, MARVELD3, TRAPPC8, CHCHD4, ANKIB1, PRLR, USP24, SLC39A3, CKM, ZNF557, BLK, NANOGP1, ZNF318, CCDC6, C19orf47, MAPK8, SLC25A36, FAM110B,
ZDHHC8BP, CD72, PSMG1, CLTC, GABRA2, NFKBIZ, STK26, PCDHGC5, NPC1L1, KIAA1671, HIF1A, TMEM229B, TAS2R30, LOC389895, PTPRE, PTH, PRRT3, TBC1D28, FLJ38576, BATF3, ANKRD20A9P, NREP, SMTN, CAPRIN2, CD46,
LSG1, ATP1A4, ADCK1, GKAP1, FLJ32790, ZNF654, DCUN1D1, EDEM3, LOC100130285, LIN28B, HYOU1, FZD7, ME1, ZNF202, USP31, PALS2, CACNA1G, DCAF13P3, SLC22A25, SARNP, ADAM21, ELOVL7, MIR663AHG, ZMYM6, NOC2L,
KHDRBS2, YARS2, EXTL2, NCALD, MTO1, ABCA17P, FMNL1, SRGAP3, KLHL30, SMYD5, SAMD3, G2E3, RAB9B, TOP2B, NR2F2-AS1, IDI1, UBE2Q1, ARL10, SNORD22, EIF2A, DKFZP434F142, ARSB, UBA6, PDE4B, PPFIBP1,
COPS2, DYNC1I2, UBE2T, NUDCD1, PEX11B, SAMD8, ARID1B, OR13C8, SPATA17, EPHA10, GRHL3, LOC729409, VLDLR, LRPPRC, CCZ1, TMEM74, TMEM145, EIF5A2, KANK2, CDH22, ZNHIT1, TRUB1, KDSR, PLCXD1, OR51Q1,
SLC8A1, GGT7, FAM184A, KPNA5, RASGRF1, PSMA3, COG1, TCF20, CSRNP2, CDC42BPB, FZD1, SYNE3, ECPAS, RAB3IL1, PGAP2, TDRD6, RHBDD1, PPP4R3B, CDK12, NANOG, ALKBH8, PNISR, LRRC73, GRINA, TNIP3,
ROBO3, TUG1, CHORDC1, SLC26A11, KIT, TOE1, TRIM42, NOS1, CLDND2, ATP6V1D, RELCH, CHAMP1, LOC730098, SRGAP2, CLLU1, SORBS2, CLSTN2, WDR3, NRXN1, HCG4, ZNF239, NMNAT2, HECTD3, NAT9, RANBP9,
YJEFN3, NOP16, HEMK1, GINS1, MRPS33, CRCT1, ATP1A1, KIF2A, SLC7A3, RASSF8, GPHN, MSL3, ZBBX, ZCCHC7, PPDPFL, NLRP4, PID1, NIPSNAP3A, CDC7, GABRA4, KIAA1549L, RIPOR1, LOC728024, HNRNPLL, FBXW7,
USPL1, TGM1, ZNF175, CFAP70, MCTP1, TTC24, WDR93, AQP3, RAD51B, FAM167A-AS1, PSTK, ZNF185, RPL9, C10orf53, GNMT, DDN, MYSM1, MTUS2, LOC100132062, ZNF200, SLC7A6, ZFYVE26, DFFB, TTLL5, H2BC18,
MAP3K9, AAK1, MAGEB2, IGFBP3, UAP1, GDAP1, RUFY2, B4GALT6, OTUD6B, SEC22C, RET, TRAF3, BOC, TUBGCP5, KBTBD3, ECHDC1, CDS1, CFAP65, VCX2, MAN1C1, VPS13A, PLEKHN1, AOPEP, LINC00942, KIF18B,
LOC100240734, ATP8B4, WDR75, KCTD4, TASOR2, ZNF263, TM9SF3, MAN1B1-DT, LRATD1, LPCAT4, MCPH1, PLD2, TOP3A, C6orf52, EPHA6, SFTPD, SLC9B2, GALNT3, GRIK5, RGPD4, HSP90AA1, TMPRSS7, MAP3K7, KLHL40, PTGR3,
TMEM117, INSR, ARFRP1, RIT2, EZHIP, KCNC2, AFG1L, SESTD1, FAM184B, KLHDC1, SLC25A2, U2AF1L4, CHMP2B, RASD1, NTS, CD28, CYP19A1, ARL6IP1, KLHL15, ZNF470, OR1E1, GABRG2, CFAP69, FADS6, DONSON,
PGP, TAB1, FAM124A, RANBP17, LAMP3, EPHA5, NLGN2, TRADD, FOXD4L3, TSPYL6, SLC5A2, NR1I2, LNP1, H4C3, PNPLA6, ZKSCAN1, RBM11, FAM171A1, TCERG1, PHF14, KCNIP2, SLC39A9, CDK10, WDR17, ZNF547,
B4GALNT1, PSPN, LRRIQ1, IL23A, DCTN1, ADAM32, CEP63, LOC402644, RFX3, KLHDC8A, NEFM, PRR7, KIF12, KLKB1, POM121L1P, SCN9A, HCG9, SPANXN5, CUL2, ARMC8, ADCY3, FAAH, PHF21A, COQ9, COPS4,
SBF1, LINC00304, TMPRSS4, FNTB, ATG9B, ZNF280B, SLC35E1, LINC00671, OR6Y1, PTCHD1, PTCD2, DNTTIP2, GLI4, RASGRF2, DENND1B, FNBP4, TMEM132A, ZPLD1, PRKCG, TRIM64EP, RTN3, NAP1L3, DHCR24, C6orf47, C6orf58,
TBK1, ADRB3, URB1, MARK4, TPSG1, IFNL2, LINC00515, CXCR5, LRRC8B, RILPL1, TUBE1, MYO1D, SLC4A10, CCDC170, DDX42, DIPK1A, FCRL2, TRAPPC11, ATRX, TYW1, PLAA, VCX, CHD1, FBXL8, RAB2B,
RGPD1, C2orf15, LGALS8-AS1, ZFPM2, LOC643997, DDC, OPCML, TEX261, SMR3A, IL27RA, COL24A1, DUSP7, GOLGA8A, JAKMIP2, KCNG1, SPRR2A, NALCN, TARM1, A1BG, CCDC171, AKAP5, FAR2P1, RYR3, C3orf52, ZNF19,
KIF1A, DYDC2, CES5A, UTS2, ADI1, SERPINI2, HECTD2, FBXO48, PCSK9, OLFM1, UGGT2, MAP3K5, AQP9, CIMIP6, SMG1P7, AZIN2, CAMK2A, IRF1, OR14I1, POLR3H, C3orf36, LPIN2, CASS4, HPD, RUNDC1,
SLC16A14, TTL, HCCS, ZFP30, NRBP1, DDX21, FBXO11, IGSF3, CABYR, TBCK, RABEP2, MAP1B, KAT6A, UTP25, FBXL22, EFNB3, OR6T1, SLC25A15, GPBP1, KCNC3, HLA-L, ZNF524, SPMIP10, ZNF767P, DLG2,
ATG5, CENPVL1, GALNS, ZSWIM8, TSPAN15, DSCC1, SLITRK5, FRS3, GK, ATP10D, PLXNA1, MUC21, L3MBTL2, NDUFS5, AARD, C2CD2L, SEC62, GSTM3, ZNF776, LYST, SNCB, CCDC157, DNAJC27, NTSR1, THEM6,
PRSS50, RMND5A, CCAR2, GATA6, RHOV, TAMALIN, SCFD1, CCDC61, KRT18, TUBB, OR6V1, FGF5, RESF1, CELF5, DDX41, NOL11, LOC729973, SATB2, ZBTB2, KHDC3L, CFAP47

Low expression (84):
ZNF433 DNALI1 MINDY1 CECR2 GIPC1 CCDC50 POC5 GPSM2 TNFSF10 SPATA46 H3C2 ZNF491 NUDT17 THSD4 CLDN7 KRABD5 LPXN ZNF366 PLA2G1B NDUFA12 TIMM9 MYD88 CLEC14A GPR63 ARAP1
LOC100132147 ELOVL2 GGT5 LOXL2 MYL5 PNRC1 PML LIMA1 LINGO4 PDSS1 PYCARD GRAMD4 SIPA1L2 MGC34800 BTN2A1 TCEA3 BORCS8 ZBED11 GIMAP5 RETREG3 HBA1 MYL4 RFX4 ICAM3 TMEM273
CDV3 GOSR1 TMEM9 APOBEC3G ST13P18 COX20 CDC14C CYBA F2R ELL ZSCAN22 LOC644450 DNAJC3-DT RPL36 LSM6 RPS20 FEZ2 INAVA CARD8 NPPA ACOT11 MMRN2 NXPH2 MATN4 UNC5D
DIPK2B APOL6 IMPA2 UHRF1 MRPL40 CCDC127 BMP6 PXDC1 TOM1
